Transcription factor: CREB3 (cAMP responsive element binding protein 3)
Species: Homo sapiens
Database: ChEA3 tissue library, brain
Content: genes co-expressed with the factor in samples of this tissue

Co-expressed genes (300):
CTB-47B8.4, CTD-2144E22.11, RP11-1315F8.2, AC093787.1, PLAG1, MTHFD2P6, RP11-344N17.12, POLD3, KCNS3, TM9SF2, CTD-2089O24.2, GLDC, PI4K2B, LHFPL6, TAAR5, XRCC2, PNPT1P2, MRGPRX3, RP11-316M21.9, CD63, TBX21, GLYATL3, TAX1BP3, COX7A2L, BUB1B-PAK6,
UBE2J2, CTC-512J12.7, SURF4, SNX17, RP11-586K12.13, TSPO, ZNF726, RHOC, TPT1, RABAC1, HNRNPH1P1, SGSH, EIF1, COX4I1, MIMS2, CFL1, GPAA1, RPS5, SEC61B, COPE, SERF2, PSMA7, TMEM141, GPR27, SPTSSB,
CYSTM1, RPS4X, COX8A, AC254952.1, NUDC, RPS14, PSMD8, EIF5A, OAZ1, ARF1, NDUFS8, KRTCAP2, PFN1, CTD-3116E22.6, TACC3, BRI3, RPL8, TAS2R15P, GPX1, MIEN1, HM13, MYL12A, RP11-85D18.1, IFITM3, PHPT1,
RP11-555H23.1, F8A2, ELOB, TSEN34, RP3-422G23.4, RPL30, TUFM, SRIP1, RAC1, UBA52, RPN1, LTAP1, RPS18, PSMC1, POLR2E, CYB5R3, UTP6, ELOVL1, HRCT1, UQCR11, RPL18, RHOA, LMAN2, RPS15, RPLP1,
MRPL41, PPP4C, RPL27A, SLC39A7, MYL6, DRC11L, CCND3, CDK2AP2, EDF1, POLR2L, RER1, RPS28, SSR4, RPL37, RPL27, CAVIN1, MTRES1, JTB, RPL35, PTTG1IP, TRMT112, ARPC3, RP11-326A13.3, SLC25A3, SLC2A4RG,
EEF1B2, NDUFAF7, GABARAP, DAP, TMSB4X, ST13, TNFRSF12A, RPL12P23, CHID1, TP53I13, FAU, NCLN, SPHK1, NAXE, UNC93B3, SH3BGRL3, STOML2, MYO1C, OST4, NPC2, RPL29, RFC5, ARPC4, PPP1R14B, EEF1D,
P4HB, PGLS, GBA2, TEPSIN, MIF, PHB1, CKAP4, TMED9, PPIB, ATP6V0B, BAG3, RPS10, GPX4, TXN, SLC52A2, METTL26, RPL35A, ATP5F1D, MRPL12, PPP1R14A, PCBP1, HIRIP3, ARF4, RNASE10, DGCR6L,
UQCRQ, TNNT1, COX6B1, SHISA5, RNF181, TCEAL9, LDOC1, LRRC59, RP11-397E7.4, CUTA, RPL15, TRADD, SHMT2, SLC39A1, SYNGR2, NAA20, MYL12B, ATP5F1E, EMP3, HINT1, SPTSSA, DRAP1, NME2, BRK1, ROMO1,
TMCO1, RCN1, KDELR2, WDR1, NDUFA11, NDUFC2, WDR83OS, NENF, SLC25A5, RALY, VPS51, SELENOK, RPL31, CIAO2B, MDH2, RPL13A, NELFE, COX5B, FIS1, TNIP2, GUK1, SNX22, CHLSN, SNF8, C1orf122,
EIF5AL1, NDUFB10, BBLN, ATP5MC3, PAPSS2, SHLD2P1, ATP6V0E1, DEGS1, PGAM1, ACTN4P1, CCT4, RTL8C, ATOX1, GNB2, XKR8, MRPL28, PDIA4, PRELID1, CDC42EP1, GADD45GIP1, RPL14, ERH, HMGN2P27, APRT, REG4,
SPARC, EIF4A1, ADRM1, MRPL17, CYC1, PRDX4, SLC25A1, ALKBH7, RAB34, GLIPR1, RP11-454P7.3, UQCRFS1, RPL36A, CRIP2, PDZD11, RPS12P5, RPLP2, PRDX6, PDIA6, RPS19BP1, PNPLA2, CD151, BAD, SDC4, ATP5MC1,
PLIN3, SIGMAR1, MAF1, RHBDD1, RPS26, TRPT1, SRM, LGALS1, GIPC1, RP11-499O7.4, TBCB, PDLIM7, TIMP1, CERS2, RP4-682C21.2, HYAL2, RPS16, CLPP, FTH1, OXCT2, MOGS, RP11-234B24.5, RP11-58A11.2, ARPC1B, SNRPD2
